RUBCN (Homo sapiens): relations recorded in curated interaction databases

RUBCN interacts with ANKRD11 (IntAct/BioGRID) [PMID 32296183]; APEX1 (BioGRID) [PMID 28986522]; ATG14 (BioGRID) [PMID 19270693]; ATG9A (BioGRID) [PMID 34369648]; BECN1 (IntAct/BioGRID) [PMID 19270693, 19270696, 19372752, 20562859, 21062745, 22493499 and 13 more]; BECN2 (BioGRID) [PMID 23954414]; BRD1 (IntAct/BioGRID) [PMID 32296183]; BYSL (IntAct/BioGRID) [PMID 32296183]; DPF2 (IntAct/BioGRID) [PMID 32296183]; EGFR (IntAct/BioGRID) [PMID 24034250, 25594178, 29587298]; ENKD1 (IntAct/BioGRID) [PMID 32296183]; EXOC1 (BioGRID) [PMID 21241894]; EXOC2 (BioGRID) [PMID 21241894]; EXOC8 (BioGRID) [PMID 21241894]; FAM161A (IntAct/BioGRID) [PMID 32296183]; FAM9B (IntAct/BioGRID) [PMID 32296183]; GAS8 (IntAct/BioGRID) [PMID 32296183]; H2BC12L (IntAct/BioGRID) [PMID 30021884]; H2BC18 (IntAct/BioGRID) [PMID 30021884]; HOOK1 (BioGRID) [PMID 33961781]; HOOK3 (BioGRID) [PMID 33961781]; IKBKG (BioGRID) [PMID 28392573]; IQCB1 (BioGRID) [PMID 33961781]; LAMP2 (BioGRID) [PMID 34079125]; MTOR (BioGRID) [PMID 25533187].
RUBCN interacts with NME7 (IntAct/BioGRID) [PMID 32296183]; NUBP2 (BioGRID) [PMID 33961781]; PDIA4 (IntAct/BioGRID) [PMID 30021884]; PIK3C3 (IntAct/BioGRID) [PMID 19270696, 20562859, 21062745, 24980960, 25533187, 30686098 and 2 more]; PIK3R4 (IntAct/BioGRID) [PMID 19270696, 21062745, 33961781]; PRC1 (BioGRID) [PMID 31586073]; RAB9A (BioGRID) [PMID 34079125]; RIGI (BioGRID) [PMID 32513696]; SMAD9 (BIND) [PMID 15231748]; SPATA33 (BioGRID) [PMID 33961781]; STXBP4 (BioGRID) [PMID 33961781]; TCEANC (IntAct/BioGRID) [PMID 32296183]; UVRAG (IntAct/BioGRID) [PMID 19270696, 20562859, 21062745, 22493499, 25533187, 30686098 and 3 more]; VEZF1 (IntAct/BioGRID) [PMID 32296183]; YWHAE (BioGRID) [PMID 19608861]; YWHAG (IntAct/BioGRID) [PMID 28514442, 33961781]; YWHAH (IntAct/BioGRID) [PMID 28514442, 33961781]; YWHAZ (BioGRID) [PMID 35271311]; ZFYVE26 (BioGRID) [PMID 33961781]; ZNF250 (IntAct/BioGRID) [PMID 32296183]; ZNF648 (IntAct/BioGRID) [PMID 32296183].